# SH3 and cysteine rich domain family (STAC)

Organism: Homo sapiens
Source: HGNC gene groups

References: PMID:29363593.

Members (3):
- STAC (SH3 and cysteine rich domain)
- STAC2 (SH3 and cysteine rich domain 2)
- STAC3 (SH3 and cysteine rich domain 3)

Identifier: HGNC group 2308
